Organism: Homo sapiens
Source: miEAA, miRBase Pubmed precursor

microRNAs (123):
- hsa-mir-1193
- hsa-mir-1260b
- hsa-mir-1273c
- hsa-mir-1537
- hsa-mir-3065
- hsa-mir-3074
- hsa-mir-3115
- hsa-mir-3116-1
- hsa-mir-3116-2
- hsa-mir-3117
- hsa-mir-3118-1
- hsa-mir-3118-2
- hsa-mir-3118-3
- hsa-mir-3118-4
- hsa-mir-3119-1
- hsa-mir-3119-2
- hsa-mir-3120
- hsa-mir-3121
- hsa-mir-3122
- hsa-mir-3123
- hsa-mir-3124
- hsa-mir-3125
- hsa-mir-3126
- hsa-mir-3127
- hsa-mir-3128
- hsa-mir-3129
- hsa-mir-3130-1
- hsa-mir-3130-2
- hsa-mir-3131
- hsa-mir-3132
- hsa-mir-3133
- hsa-mir-3134
- hsa-mir-3135a
- hsa-mir-3136
- hsa-mir-3137
- hsa-mir-3138
- hsa-mir-3139
- hsa-mir-3140
- hsa-mir-3141
- hsa-mir-3142
- hsa-mir-3143
- hsa-mir-3144
- hsa-mir-3145
- hsa-mir-3146
- hsa-mir-3147
- hsa-mir-3148
- hsa-mir-3149
- hsa-mir-3150a
- hsa-mir-3151
- hsa-mir-3152
- hsa-mir-3153
- hsa-mir-3154
- hsa-mir-3155a
- hsa-mir-3156-1
- hsa-mir-3156-2
- hsa-mir-3156-3
- hsa-mir-3157
- hsa-mir-3158-1
- hsa-mir-3158-2
- hsa-mir-3159
- hsa-mir-3160-1
- hsa-mir-3160-2
- hsa-mir-3161
- hsa-mir-3162
- hsa-mir-3163
- hsa-mir-3164
- hsa-mir-3165
- hsa-mir-3166
- hsa-mir-3167
- hsa-mir-3168
- hsa-mir-3169
- hsa-mir-3170
- hsa-mir-3171
- hsa-mir-3173
- hsa-mir-3174
- hsa-mir-3175
- hsa-mir-3176
- hsa-mir-3177
- hsa-mir-3178
- hsa-mir-3179-1
- hsa-mir-3179-2
- hsa-mir-3179-3
- hsa-mir-3179-4
- hsa-mir-3180-1
- hsa-mir-3180-2
- hsa-mir-3180-3
- hsa-mir-3181
- hsa-mir-3182
- hsa-mir-3183
- hsa-mir-3184
- hsa-mir-3185
- hsa-mir-3186
- hsa-mir-3187
- hsa-mir-3188
- hsa-mir-3189
- hsa-mir-3190
- hsa-mir-3191
- hsa-mir-3192
- hsa-mir-3193
- hsa-mir-3194
- hsa-mir-3195
- hsa-mir-3196
- hsa-mir-3197
- hsa-mir-3198-1
- hsa-mir-3198-2
- hsa-mir-3199-1
- hsa-mir-3199-2
- hsa-mir-3200
- hsa-mir-3201
- hsa-mir-3202-1
- hsa-mir-3202-2
- hsa-mir-320e
- hsa-mir-323b
- hsa-mir-378b
- hsa-mir-466
- hsa-mir-514b
- hsa-mir-544b
- hsa-mir-548s
- hsa-mir-548t
- hsa-mir-548u
- hsa-mir-548v
- hsa-mir-548w
- hsa-mir-548x

microRNA set: 20300190
